# myelin sheath abaxonal region

Organism: Homo sapiens
Source: miEAA, miRPathDB GO Cellular component mature

microRNAs (1):
hsa-miR-9-3p
